Organism: Homo sapiens
Source: Gene Ontology annotations
Aspect: molecular function
Evidence codes: IDA direct assay; IEA electronic annotation; ISS sequence or structural similarity

Genes annotated directly (3):
- ACSM1 (acyl-CoA synthetase medium chain family member 1): enables, IDA PMID:10434065; IEA
- ACSM2A (acyl-CoA synthetase medium chain family member 2A): enables, IEA; ISS
- ACSM2B (acyl-CoA synthetase medium chain family member 2B): enables, IDA PMID:10434065; IDA PMID:12616642; IEA

GO term: benzoate-CoA ligase activity
Catalysis of the reaction: ATP + benzoate + CoA = AMP + benzoyl-CoA + diphosphate.
Identifier: GO:0018858
Parent terms: is a CoA-ligase activity
